Organism: Homo sapiens
Source: DisGeNET, all sources
Class: Neoplastic Process

Score below 0.1, mostly text-mined (62):
- IGHV1-12 (immunoglobulin heavy variable 1-12 (pseudogene))
- AFP (alpha fetoprotein)
- TP53 (tumor protein p53)
- CSF3 (colony stimulating factor 3)
- PARP1 (poly(ADP-ribose) polymerase 1)
- ALPG (alkaline phosphatase, germ cell)
- AMH (anti-Mullerian hormone)
- BRAF (B-Raf proto-oncogene, serine/threonine kinase)
- CASP9 (caspase 9)
- CCNB1 (cyclin B1)
- CISH (cytokine inducible SH2 containing protein)
- CSF1R (colony stimulating factor 1 receptor)
- CSH1 (chorionic somatomammotropin hormone 1)
- CSH2 (chorionic somatomammotropin hormone 2)
- AKR1C1 (aldo-keto reductase family 1 member C1)
- DFFA (DNA fragmentation factor subunit alpha)
- ERBB2 (erb-b2 receptor tyrosine kinase 2)
- FAT1 (FAT atypical cadherin 1)
- FLT3 (fms related receptor tyrosine kinase 3)
- NR5A1 (nuclear receptor subfamily 5 group A member 1)
- GPC3 (glypican 3)
- JUP (junction plakoglobin)
- KDR (kinase insert domain receptor)
- KIT (KIT proto-oncogene, receptor tyrosine kinase)
- LIF (LIF interleukin 6 family cytokine)
- NOTCH1 (notch receptor 1)
- PDGFRB (platelet derived growth factor receptor beta)
- POU5F1 (POU class 5 homeobox 1)
- RET (ret proto-oncogene)
- SOX2 (SRY-box transcription factor 2)
- ITPRID2 (ITPR interacting domain containing 2)
- ZNF354A (zinc finger protein 354A)
- TSPY1 (testis specific protein Y-linked 1)
- WT1 (WT1 transcription factor)
- ZBTB16 (zinc finger and BTB domain containing 16)
- AKR1C3 (aldo-keto reductase family 1 member C3)
- PAGE1 (PAGE family member 1)
- PIWIL1 (piwi like RNA-mediated gene silencing 1)
- PAGE4 (PAGE family member 4)
- GDF3 (growth differentiation factor 3)
- PRSS21 (serine protease 21)
- CLSTN1 (calsyntenin 1)
- SMUG1 (single-strand-selective monofunctional uracil-DNA glycosylase 1)
- DHDH (dihydrodiol dehydrogenase)
- MYOZ2 (myozenin 2)
- SALL4 (spalt like transcription factor 4)
- SLAMF7 (SLAM family member 7)
- DMRT3 (doublesex and mab-3 related transcription factor 3)
- GOLPH3 (golgi phosphoprotein 3)
- SOX17 (SRY-box transcription factor 17)
- AKR1E2 (aldo-keto reductase family 1 member E2)
- PIWIL4 (piwi like RNA-mediated gene silencing 4)
- SNAI3 (snail family transcriptional repressor 3)
- DND1 (DND microRNA-mediated repression inhibitor 1)
- MIR367 (microRNA 367)
- MIR371A (microRNA 371a)
- MIR373 (microRNA 373)
- POU5F1P3 (POU class 5 homeobox 1 pseudogene 3)
- POU5F1P4 (POU class 5 homeobox 1 pseudogene 4)
- TSPY3 (testis specific protein Y-linked 3)
- TSPY10 (testis specific protein Y-linked 10)
- DDH2 (Developmental dysplasia of the hip 2)

Disease: Adult Germ Cell Tumor
UMLS: C3900101
